ZNF208 (Homo sapiens): relations recorded in curated interaction databases

ZNF208 interacts with SRY (BIND/HPRD) [PMID 15469996].